Organism: Homo sapiens
Source: Harmonizome dataset GO Molecular Function Annotations 2015
Set type: molecular function

Genes (16):
POT1 TERT TERF2IP HNRNPA2B1 TERF1 TERF2 XRCC5 PURA XRCC6 PIF1 TINF2 TP53BP1 NUCLEOLIN HNRNPD STN1 SMG6

Set: telomeric dna binding
Interacting selectively and non-covalently with a telomere, a specific structure at the end of a linear chromosome required for the integrity and maintenance of the end. (Gene Ontology, GO_0042162)
Link: http://amigo.geneontology.org/amigo/term/GO:0042162
